Pathway: Protein Synthesis: Phenylalanine
Species: Homo sapiens
Database: PathWhiz, Enrichment Map gene sets
Identifier: PW112934

Genes (81):
RPL3, RPS27, RPLP2, RPL34, RPL21, RPS15, RPS12, RPS4X, RPL10, RPS10, RPL7, RPS23, RPL12, RPL35, RPS6, RPL5, RPS26, RPL26, RPS28, RPL39, RPL10A, RPL14, RPLP1, RPL24, RPS8,
RPS24, RPS7, RPL36, RPSA, RPL7A, RPS11, RPS21, RPS29, RPL18, RPS16, RPL32, RPL6, RPL17, RPL29, RPL11, RPL41, RPL27A, RPL30, FARSB, RACK1, RPL27, RPS20, RPS15A, RPL38, RPS25,
RPS19, RPL37A, RPS9, RPL15, RPL36A, RPS14, UBA52, RPL37, RPL8, RPS17, RPL13, RPS5, RPL9P8, RPL18A, RPS18, RPL22, RPL28, RPL23A, RPL4, RPLP0, RPS3A, RPS13, RPL31, RPS2, RPL13A,
FARSA, FAU, RPL19, RPS3, RPL35A, RPL23
